high molecular weight kininogen deficiency
Homo sapiens, Alliance of Genome Resources disease annotations

A blood coagulation disease characterized by deficiency of high molecular weight kininogen but not of low molecular weight kininogen resulting in abnormal surface-mediated activation of fibrinolysis that has material basis in homozygous or compound heterozygous mutation in the KNG1 gene on chromosome 3q27.3. Both high and low molecular weight kininogen are encoded by the KNG1 gene.

Identifier: DOID:0111676
Synonyms: congenital high-molecular-weight kininogen deficiency; Fitzgerald trait; Flaujeac Factor Deficiency; HMWK Deficiency; total kininogen deficiency
Parent terms: is a autosomal recessive disease; is a Inherited Blood Coagulation Disease
Evidence codes: IAGP association of genotype and phenotype

Associated genes (1):
- KNG1 (kininogen 1): implicated, IAGP PMID:7901207; IAGP
